Organism: Homo sapiens
Source: miEAA, MNDR precursor

microRNAs (8):
- hsa-mir-382
- hsa-mir-21
- hsa-mir-146a
- hsa-mir-28
- hsa-mir-125b-1
- hsa-mir-150
- hsa-mir-9-1
- hsa-mir-125b-2

microRNA set: HIV infection
